microRNA set: calcium-independent phospholipase A2 activity (GO:0047499)
Species: Mus musculus
Database: miEAA, GO Annotations indirect mature

microRNAs (6):
mmu-miR-1192, mmu-miR-223-3p, mmu-miR-3081-3p, mmu-miR-3470b, mmu-miR-495-3p, mmu-miR-668-3p
